Organism: Bos taurus
Source: Gene Ontology annotations
Aspect: biological process
Evidence codes: IBA biological aspect of ancestor; IEA electronic annotation; ISS sequence or structural similarity

Genes annotated directly (4):
- USH2A (usherin): involved in, IEA
- ERCC2 (ERCC excision repair 2, TFIIH core complex helicase subunit): involved in, ISS; IEA
- ERCC3 (ERCC excision repair 3, TFIIH core complex helicase subunit): involved in, ISS; IBA; IEA
- RHBDF2 (rhomboid 5 homolog 2): involved in, IEA

Further genes annotated to more specific terms (14):
GRXCR1, JAG1, KCNMA1, KCNQ1, MYO3B, MYO6, PAFAH1B1, PLS1, SLC44A4, SLC4A7, SOD1, TMEM132E, TPRN, WHRN

GO term: hair cell differentiation
The process in which a relatively unspecialized cell acquires specialized features of a hair cell.
Identifier: GO:0035315
Parent terms: is a epidermal cell differentiation; is a neuron differentiation
Child terms with annotated genes: inner ear auditory receptor cell differentiation (11); neuromast hair cell differentiation (2); vestibular receptor cell differentiation (2)
